Sprr2a1
Mus musculus, miEAA, miRTarBase mature

microRNAs (2):
mmu-miR-290a-5p, mmu-miR-292a-5p
